# UDP-glucuronate 4-epimerase activity

Organism: Pseudomonas aeruginosa PAO1
Source: Gene Ontology annotations
Aspect: molecular function
Evidence codes: EXP inferred from experiment

Catalysis of the reaction: UDP-alpha-D-glucuronate = UDP-alpha-D-galacturonate.

Genes annotated directly (1):
- wbpI (UDP-2,3-diacetamido-2,3-dideoxy-D-glucuronate 2-epimeras): enables, EXP PMID:17346239

Identifier: GO:0050378
Parent terms: is a racemase and epimerase activity, acting on carbohydrates and derivatives
